# SNU466 CENTRAL NERVOUS SYSTEM

Organism: Homo sapiens
Source: Enrichr library Cancer Cell Line Encyclopedia
Set type: genes highly expressed in a cancer cell line relative to other lines
Resource: https://portals.broadinstitute.org/ccle/home

Genes (218):
ABCA8, ACAN, ACP3, ADAMTS15, ADAMTS16, ADAMTS9, AGPAT1, ALG6, ALS2, AMPH, ANGPTL1, APOD, AQP1, ASPA, ATXN7L1, B3GALT2, BCAS1, C3orf70, C8orf34, CADM4, CCDC126, CDH19, CDK18, CERS1, CFAP157,
CFAP46, CHADL, CHPF, CLDN19, CMTM5, CNP, CNPY4, COL11A1, COL15A1, COL5A3, CPXM2, CSPG4, CUBN, CUX1, CYP19A1, DACT3, DLX5, DRP2, EFNB3, EFS, EGR2, ENOX1, EXTL1, FAM13C, FBXO7,
FGF1, FGL2, FHDC1, FOLH1, FXYD1, GAS7, GDNF, GPM6B, GPR146, GPR17, GREM2, GRIN2C, H1-9P, HAPLN1, HEPACAM, HERC2, HPS5, HSPA12A, HSPB3, HSPG2, IFITM10, IL17B, INMT, ITIH3, ITIH5,
ITIH6, KALRN, KCNA2, KCTD11, KIAA1755, KRTAP2-1, LGI4, LIMS2, LINC00615, LMTK1, LOC100130705, LOC100130950, LOC100507291, LOC144742, LOC401463, LOC727944, LOXL3, LRP1, LRRC15, LRRTM4, MAOB, MAP4, MATN3, MBL2, MED12L,
MGAM, MGC27345, MGC34800, MIR210HG, MLIP, MMP17, MMP19, MOG, MPZ, MROCKI, MROH8, NACAD, NALCN, NAV3, NCAM1, NGFR, NKX2-2, NLGN2, NPAS3, NR2F1-AS1, NRXN3, NTM, OBSL1, OLFML2A, OR5I1,
OSR1, P2RX7, P4HA1, PARD3B, PCBP4, PCDH12, PCDH15, PDE1C, PDGFB, PGLYRP1, PHLDB1, PKNOX2, PLEKHA4, PLEKHS1, PLP1, PLPP7, PLPPR2, PLXNB3, PMP2, PPFIA4, PRELP, PRIMA1, PRMT2, PRSS35, PSMG3-AS1,
PTPRZ1, RASGEF1C, RASSF4, RCN3, RFTN2, RHOJ, RNF150, ROPN1, RTL9, S100B, S1PR2, SCRG1, SDC3, SDK1, SEC14L2, SEC14L5, SECISBP2L, SEMA3B, SEMA3D, SEMA3E, SERF2, SERPINA3, SHC4, SHISA9, SHROOM2,
SIRT2, SLAMF9, SLC22A17, SLC29A4, SLC4A3, SLC6A6, SMIM5, SMPD1, SND1, SNX18, SOX10, SOX6, SOX8, SPATA6, SPATA9, SPTBN5, ST3GAL4, ST8SIA5, STK11IP, SV2B, TAMALIN, TEKT1, THY1, TIE1, TLN2,
TMEM171, TMEM59L, TMPRSS5, TNFAIP6, TNR, TNS1, TNS2, TRIM9, TSLIG3A, TSPAN11, TYRO3P, VWA1, WFDC1, XK, XKR4, YWHAH-AS1, ZCCHC17, ZNF469
